# phosphoramidon

Organism: Homo sapiens
Source: Harmonizome dataset CTD Gene-Chemical Interactions
Set type: chemical
Association: gene-chemical associations by manual literature curation
Measurement: association by literature curation

A dipeptide isolated from the cultures of Streptomyces tanashiensis. (Chemical Entities of Biological Interest Ontology, CHEBI_45353)

Genes (16):
KEL, MAPK3, TAC1, AGT, MAPK1, EDNRB, EDNRA, ICAM1, LEP, MME, EGFR, NTS, AKT1, SELL, ECE1, EDN1

Link: http://ctdbase.org/detail.go?type=chem&acc=C008890
